regulation of transcription initiation by RNA polymerase II
Saccharomyces cerevisiae S288C, Gene Ontology annotations

Any process that modulates the rate, frequency or extent of a process involved in starting transcription from an RNA polymerase II promoter.

Identifier: GO:0060260
Synonyms: regulation of transcription initiation from RNA polymerase II promoter
Parent terms: is a regulation of transcription by RNA polymerase II; is a regulation of DNA-templated transcription initiation
Regulates: regulates transcription initiation at RNA polymerase II promoter
Child terms with annotated genes: regulation of transcriptional start site selection at RNA polymerase II promoter (2); regulation of RNA polymerase II transcription preinitiation complex assembly (15); positive regulation of transcription initiation by RNA polymerase II (38); negative regulation of transcription initiation by RNA polymerase II (3)
Aspect: biological process
Evidence codes: IMP mutant phenotype

Genes annotated directly (1):
- CTR9 (Ctr9p): involved in, IMP PMID:18194564

Further genes annotated to more specific terms (44):
SIN4, SPT16, CSE2, RPT4, ROX3, SRB4, MOT1, MED8, MED6, DEF1, SRB2, CAK1, ISW1, DST1, NUT1, MED4, TOA1, BUR6, SRB6, SGF73, RGR1, RPT6, RPT3, SOH1, GAL11,
POB3, RPT1, SRB7, ESS1, GCN4, NCB2, RPT5, PGD1, NUT2, MED2, TOA2, MED7, DCP2, SRB5, XRN1, MED11, CHD1, MED1, SUB1
